Set: MP_PULMONARY_ALVEOLAR_HEMORRHAGE
Species: Mus musculus
Database: MSigDB 2026.2.Mm, Mammalian Phenotype Ontology
Description: bleeding into the small sac-like dilations of the distal airspace of the lung
Exact source: MP:0010909

Members (16):
- Arpin (actin-related protein 2/3 complex inhibitor)
- Man1a2 (mannosidase, alpha, class 1A, member 2)
- Atox1 (antioxidant 1 copper chaperone)
- Ptger4 (prostaglandin E receptor 4 (subtype EP4))
- Abca3 (ATP-binding cassette, sub-family A member 3)
- Crhr1 (corticotropin releasing hormone receptor 1)
- Ntf3 (neurotrophin 3)
- Hspa5 (heat shock protein family A (Hsp70) member 5)
- Plat (plasminogen activator, tissue)
- Prdx6 (peroxiredoxin 6)
- Relb (Relb proto-oncogene, NFKB subunit)
- Chd2 (chromodomain helicase DNA binding protein 2)
- Thbs1 (thrombospondin 1)
- Epha3 (Eph receptor A3)
- Rbpms (RNA binding protein gene with multiple splicing)
- Col1a1 (collagen, type I, alpha 1)
